Organism: Rattus norvegicus
Source: miEAA, miRWalk GO mature

microRNAs (1):
rno-miR-24-3p

microRNA set: GO0051146 striated muscle cell differentiation
